Organism: Macaca mulatta
Source: Gene Ontology annotations
Aspect: biological process
Evidence codes: IEA electronic annotation

Genes annotated directly (3):
- GLRA2 (glycine receptor alpha 2): involved in, IEA
- GLRA1 (glycine receptor alpha 1): involved in, IEA
- ADCY7 (adenylate cyclase 7): involved in, IEA

GO term: cellular response to ethanol
Any process that results in a change in state or activity of a cell (in terms of movement, secretion, enzyme production, gene expression, etc.) as a result of an ethanol stimulus.
Identifier: GO:0071361
Parent terms: is a response to ethanol; is a cellular response to alcohol
